Pathway: FLK2 FLT3
Species: Mus musculus
Database: Institute of Bioinformatics, Enrichment Map gene sets
Note: members projected from human orthologs

Genes (15):
Akt1, Atf2, Cbl, Cblb, Cebpa, Creb1, Flt3, Gab1, Gab2, Jun, Lyn, Mapk1, Mapk3, Stat3, Stat5a
